# alpha-tubulin binding

Organism: Homo sapiens
Source: Harmonizome dataset GO Molecular Function Annotations
Set type: molecular function
Association: gene-molecular function associations from curated gene annotations
Measurement: association by literature curation

Interacting selectively and non-covalently with the microtubule constituent protein alpha-tubulin. (Gene Ontology, GO_0043014)

Genes (23):
- HSPH1 (heat shock protein family H (Hsp110) member 1)
- FNTA (farnesyltransferase, CAAX box, subunit alpha)
- TRPV4 (transient receptor potential cation channel subfamily V member 4)
- NDEL1 (nudE neurodevelopment protein 1 like 1)
- SLC6A2 (solute carrier family 6 member 2)
- RACGAP1 (Rac GTPase activating protein 1)
- WASHC1 (WASH complex subunit 1)
- FAM110C (family with sequence similarity 110 member C)
- BBS4 (Bardet-Biedl syndrome 4)
- ARL8B (ARF like GTPase 8B)
- HDAC6 (histone deacetylase 6)
- SNCB (synuclein beta)
- SPAST (spastin)
- SNCA (synuclein alpha)
- NCALD (neurocalcin delta)
- CAV3 (caveolin 3)
- ARL4C (ARF like GTPase 4C)
- SPMIP6 (sperm microtubule inner protein 6)
- ARL8A (ARF like GTPase 8A)
- PACRG (parkin coregulated)
- INO80 (INO80 complex ATPase subunit)
- SNCG (synuclein gamma)
- OFD1 (OFD1 centriole and centriolar satellite protein)

Link: http://amigo.geneontology.org/amigo/term/GO:0043014
